Organism: Homo sapiens
Source: ChEA3, ENCODE ChIP-seq library
Content: genes bound by the factor in one ENCODE ChIP-seq experiment

Putative targets (1829):
AARS2, AATF, ABCA17P, ABCB8, ABCD1, ABHD13, ABHD14A, ABHD14A-ACY1, ABHD3, ABTB2, ACAA2, ACAD10, ACAD8, ACAD9, ACADM, ACADSB, ACBD3, ACBD5, ACCS, ACOT7, ACOX1, ACSL3, ACTL6A, ACTN1, ACTN4,
ACTR10, ACTR3, ADAM10, ADAR, ADAT1, ADGRG7, ADIPOR1, ADO, ADPRH, ADPRS, ADSL, AFF1, AFF4, AFG2B, AFMID, AGGF1, AGPAT4, AGPS, AHCYL1, AHI1, AHSP, AIDA, AIMP2, AK9, AKAP9,
AKIRIN1, ALAD, ALDH1B1, ALDH9A1, ALDOC, ALG1, ALG10B, ALKBH2, ALKBH5, ALKBH8, AMDHD2, ANAPC1, ANAPC10, ANAPC16, ANAPC7, ANGEL2, ANKFY1, ANKHD1, ANKHD1-EIF4EBP3, ANKLE1, ANKRD11, ANKRD54, ANTXR2, ANXA4, AP2B1,
AP2S1, AP3B1, AP5Z1, APBB3, APLNR, APOO, AQP10, AQP8, AQR, ARB2A, ARFGEF2, ARFRP1, ARG1, ARG2, ARHGDIA, ARL3, ARL8B, ARPC3, ARRDC2, ARSK, ART1, ARV1, ASAH2B, ASF1A, ASL,
ASPSCR1, ATAD2, ATF6, ATF7, ATF7IP2, ATG14, ATG16L1, ATG4B, ATL2, ATL3, ATP1A1-AS1, ATP2B4, ATP5MC3, ATP5MF, ATP5MF-PTCD1, ATP5PD, ATP5PO, ATP6V1C1, ATP6V1H, ATP9B, ATRIP, ATXN1L, AURKAIP1, AXIN2, B3GAT3,
B4GALNT1, B4GALT4, B9D2, BABAM1, BAG4, BAIAP2, BAK1, BAMBI, BCAS2, BCAT2, BCKDK, BCLAF1, BCS1L, BECN1, BLMH, BLOC1S1, BLOC1S2, BLTP3B, BMS1P4, BNIP1, BNIP3L, BOLA3, BOLA3-DT, BPNT1, BRF2,
BRMS1, BRMS1L, BRWD1, BTBD1, BTBD7, BTF3, BTN1A1, BUD23, BUD31, BYSL, BZW2, C1QBP, C1QL4, C2CD5, CA14, CAB39, CABP5, CACNA2D4, CAD, CALB1, CALM1, CAPN7, CAPZA2, CARD8, CASC3,
CASP8, CBX1, CCAR1, CCAR2, CCDC116, CCDC12, CCDC121, CCDC126, CCDC137, CCDC149, CCDC150, CCDC152, CCDC169, CCDC169-SOHLH2, CCDC18, CCDC180, CCDC22, CCDC34, CCDC50, CCDC57, CCDC61, CCDC71L, CCDC8, CCDC82, CCDC87,
CCDC88A, CCDC9, CCNB1, CCNG1, CCNK, CCP110, CCR4, CCRL2, CCT3, CCT6B, CD207, CD274, CD46, CD55, CD58, CD59, CD63, CD81, CDADC1, CDC42, CDK1, CDK11A, CDK11B, CDK12, CDK2,
CDK2AP2, CDK6, CDKN1C, CDKN2AIP, CDKN2C, CDR2, CDT1, CENATAC, CENPE, CENPK, CENPL, CENPM, CEP120, CEP162, CEP164, CEP192, CEP290, CEP72, CEP76, CEP83, CERT1, CFAP57, CFAP58, CHCHD1, CHD4,
CHEK2, CHERP, CHIC2, CHMP3, CHPF2, CHST11, CIAO1, CIAO2A, CIAO3, CIAPIN1, CILK1, CIT, CITED4, CIZ1, CKAP5, CLCN7, CLINT1, CLN3, CLNS1A, CLOCK, CLTA, CMTR1, CNIH1, CNIH4, CNOT10,
CNOT4, CNOT7, CNPPD1, CNPY3, CNTD1, COASY, COIL, COL6A5, COLGALT2, COMMD2, COMMD8, COMMD9, COMTD1, COPS2, COPS7B, COQ5, COQ7, COQ9, CORO7, CORO7-PAM16, COX11, COX16, COX6B1, COX7C, CPD,
CPLANE2, CPSF1, CPSF7, CREM, CRK, CRLF3, CRYZ, CSNK1G3, CSNK2A1, CSTF2, CTNNAL1, CTNNB1, CTSB, CTSH, CTU1, CUL1, CUL4A, CUTA, CXCL2, CYB561D1, CYB5R4, CYBRD1, CYP2S1, CYP3A5, CYRIB,
DALRD3, DARS2, DBT, DCAF10, DCAF15, DCAF5, DCAKD, DCDC1, DCK, DCP1A, DCTN1, DCTN4, DCTN5, DCUN1D4, DCUN1D5, DDB1, DDHD1, DDI2, DDX1, DDX18, DDX19A, DDX21, DDX24, DDX39A, DEF6,
DEGS1, DENND1B, DENND5A, DENND6A, DENR, DEPDC1, DEPDC7, DESI1, DFFA, DGAT1, DGKE, DGUOK, DHDDS, DHFR, DHODH, DHRS13, DHX15, DHX30, DHX33, DIMT1, DIP2B, DIS3L2, DKKL1, DLAT, DLD,
DLGAP1-AS1, DLL4, DMAC2L, DMAP1, DNA2, DNAH14, DNAJA2, DNAJB1, DNAJC10, DNAJC11, DNAJC16, DNAJC17, DNAJC2, DNAJC24, DNAJC25, DNAJC25-GNG10, DNAJC4, DNAJC9, DNM1, DNM1L, DNMT3B, DOCK4, DOCK8, DOK1, DOLK,
DOLPP1, DPAGT1, DPH1, DPH7, DPM1, DPY19L4, DRG2, DROSHA, DSCR4, DSTYK, DTL, DTWD1, DTYMK, DUS1L, DUS4L, DUSP11, DUSP22, DYNC2I1, DYNC2I2, DYNC2LI1, DYNLL1, DYNLT2, DYRK3, DYSF, E2F4,
E2F6, E4F1, EAF2, ECD, ECH1, ECI1, EDC4, EDEM1, EDN1, EEF1E1, EEPD1, EFCAB7, EFHC1, EFNA4, EFTUD2, EGFL7, EHD1, EID1, EID2B, EIF1AD, EIF1B, EIF1B-AS1, EIF2B3, EIF2B4, EIF2D,
EIF3B, EIF3H, EIF4E2, EIF5, ELP4, EMC2, EMC3, EMG1, ENDOG, ENO1-AS1, ENOX2, ENPP3, ENTPD6, ENY2, EPB41, EPB42, EPOR, ERBIN, ERCC3, ERCC4, ERCC6L2-AS1, EREG, ERF, ERI1, ERMN,
ERN1, ERP44, ERV3-1, ESCO1, ETNK1, ETV2, ETV3, ETV5, EXD3, EXOSC3, EXOSC4, EXOSC7, EXOSC9, EXT2, F8, FAHD2A, FAM114A2, FAM117B, FAM120B, FAM13A, FAM149B1, FAM199X, FAM76A, FAM8A1, FANCC,
FANCI, FANCL, FARSA, FASTKD1, FASTKD3, FASTKD4, FASTKD5, FAT1, FAU, FBF1, FBXL15, FBXL17, FBXO28, FBXO31, FBXO34, FBXO4, FBXO7, FBXW11, FBXW2, FCGR2A, FDPS, FGD2, FGFR1OP2, FIBP, FIG4,
FIGNL1, FIS1, FITM2, FKBP3, FKBP7, FKBPL, FLAD1, FLNB, FMR1, FNBP4, FNDC3B, FNIP1, FOXRED1, FPGT, FPGT-TNNI3K, FTH1, FTO, FUCA1, FXR1, FYRD1, G3BP2, GADD45A, GADD45B, GADD45GIP1, GALE,
GALM, GALNT11, GALNT4, GALNT5, GAN, GAPVD1, GARS1, GATAD1, GATC, GBA1, GBE1, GBF1, GCAT, GCC1, GCC2, GCH1, GCHFR, GDAP2, GDE1, GDF2, GFER, GFI1B, GFM2, GGCT, GGCX,
GGH, GHRL, GINS4, GLB1, GLOD4, GM2A, GNL3L, GNPAT, GNS, GOLGB1, GOPC, GORAB, GORASP1, GOSR1, GOSR2, GPAM, GPAT4, GPATCH3, GPATCH4, GPN2, GPN3, GPR63, GRIPAP1, GRN, GRWD1,
GSR, GSS, GSTCD, GSTK1, GTF2A2, GTF2H1, GTF2H3, GTF3C3, GTF3C6, GTPBP10, GTPBP8, GTSF1, GUK1, GUSBP1, GYPA, GYPC, H1-10, H1-10-AS1, H2AC16, H2BC1, H2BC11, H2BC21, H2BC9, H3-3A, H3C13,
H3P6, H4C1, H4C11, HACD3, HACE1, HAUS1, HAUS5, HAX1, HBD, HBS1L, HDAC7, HDHD5-AS1, HEATR1, HEATR5A, HEATR6, HELQ, HEMGN, HERPUD2, HES1, HESX1, HEXB, HIC1, HIGD2A, HINT3, HIPK1,
HMG20A, HMGXB3, HMGXB4, HMMR, HMOX2, HNRNPM, HNRNPUL1, HOXB9, HS3ST3A1, HSF2BP, HSPE1, HSPE1-MOB4, HTT, HYAL3, IBA57, IBTK, IDH2, IDI1, IER3, IER5L, IFI30, IFT20, IFT38, IFT46, IFT56,
IFT88, IGF1, IGHMBP2, IK, IL4, IL4I1, IMP3, ING3, INTS12, INTS5, INTS7, IPO13, IPO4, IQCB1, IQCE, IRAG1-AS1, IRAK2, IRF1, IRF2BP1, IRS2, ITFG2, ITGB1BP1, JADE1, JAK2, JRK,
JRKL, JUN, JUND, KARS1, KAT6B, KAZALD1, KBTBD4, KBTBD6, KCNAB2, KCTD5, KCTD9, KDELR2, KDM3B, KDM4B, KDM5B, KDM5C, KDM6A, KDM7A, KHK, KHNYN, KIDINS220, KIF11, KIF20A, KLC1, KLHDC1,
KLHDC3, KLHDC4, KLHL17, KLHL20, KLHL28, KLK10, KLRC2, KMT2E, KPNA5, KPNA6, KPTN, KRT19, KRTCAP2, KTI12, L2HGDH, LAMP1, LAMTOR2, LANCL1, LARP4, LARS1, LATS2, LBX2, LDLR, LEF1, LEKR1,
LEMD3, LEO1, LEPROTL1, LGALS12, LGR4, LIAS, LIG4, LIN52, LINC00221, LINC00520, LMAN1, LMAN2, LMAN2L, LMBR1L, LMTK2, LPIN1, LPIN3, LRCH3, LRCH4, LRRC27, LRRC58, LRRC8B, LRRCC1, LRRIQ3, LSM10,
LSM3, LSM7, LTO1, LUC7L, LUC7L3, LUZP1, LYRM4, LZTFL1, MACROD1, MAD2L1BP, MAGOH, MAGOHB, MAML1, MAML2, MAN1A2, MANBAL, MAP3K8, MAP4, MAPK14, MAPKAP1, MARCHF3, MARCHF8, MARS1, MATCAP2, MBLAC1,
MBNL2, MBOAT4, MBTPS1, MCEE, MCM6, MCM8, MCOLN1, MCUB, MDH2, ME1, ME2, MECR, MED1, MED15, MED17, MED18, MED21, MED23, MED25, MED28, MED29, MED4, MEF2A, MEIS2, MESD,
METTL1, METTL13, METTL18, METTL22, METTL27, METTL2A, METTL2B, METTL3, METTL9, MFAP3, MFHAS1, MFN1, MFN2, MFSD1, MFSD11, MFSD2B, MGAT2, MGAT4B, MICALL2, MIGA1, MIIP, MINDY1, MINK1, MIPOL1, MIR184,
MIR3193, MIR3655, MIR4252, MIR4435-1, MIR4435-2, MIR4442, MIR4453, MIR4515, MIR4519, MIR4690, MIR4707, MIR4736, MIR4740, MIR484, MIR550A1, MIR550A3, MIR636, MIR658, MIR933, MIS18A, MKI67, MKNK2, MLC1, MMP19, MMS22L,
MMUT, MNAT1, MNX1-AS1, MOB1B, MPHOSPH10, MPHOSPH6, MPI, MPP1, MRFAP1L1, MRM2, MRM3, MRPL1, MRPL2, MRPL21, MRPL22, MRPL27, MRPL3, MRPL36, MRPL38, MRPL47, MRPL48, MRPL52, MRPL58, MRPL9, MRPS10,
MRPS12, MRPS15, MRPS16, MRPS18C, MRPS2, MRPS21, MRPS24, MRPS25, MRPS27, MRPS7, MRS2, MSRB2, MSS51, MSX1, MTCH1, MTERF2, MTERF4, MTF2, MTFR1L, MTIF3, MTMR14, MTOR, MTR, MTRR, MTX1,
MUL1, MUS81, MVD, MXI1, MYH7B, MYH9, MYLK3, MZT2B, N4BP2L2, N4BP3, NAA15, NAA80, NAE1, NAGPA, NAMPT, NANP, NARF, NAT8B, NBEAL2, NBR2, NCAPD2, NCAPG, NCOA3, NCOR1, NDFIP2,
NDST2, NDUFA2, NDUFA6, NDUFA9, NDUFB1, NDUFB7, NDUFB9, NDUFS3, NDUFV1, NECAP2, NEK1, NEK7, NEK9, NELFA, NEURL2, NF1, NFX1, NGDN, NGLY1, NGRN, NHLRC3, NIP7, NIPA2, NIT1, NIT2,
NKAP, NLE1, NLRX1, NMD3, NME1, NME1-NME2, NME6, NMU, NOA1, NOB1, NOC2L, NOC4L, NOCT, NOD1, NOL10, NOM1, NOP10, NOP53, NOSIP, NOTCH2NLA, NPC2, NR1H2, NR2C1, NR2C2AP, NR4A2,
NR4A3, NRAS, NRBP1, NRG4, NRROS, NSA2, NSL1, NSMAF, NSMCE2, NSMCE3, NSRP1, NSUN5, NT5C, NT5C3A, NUCB1, NUDCD3, NUDT1, NUDT19, NUDT3, NUFIP1, NUP188, NUP214, NUP58, NUP85, NUP93,
OBI1, OCRL, OFD1, OGG1, OMA1, OPA1, OPLAH, OR4N5, ORC1, ORC2, ORC5, ORC6, ORMDL1, ORMDL3, OS9, OSBP, OSBPL3, OSBPL5, OSBPL7, OSBPL8, OSGIN1, OSR2, OXNAD1, OXSM, P4HB,
PA2G4, PABIR2, PABIR3, PACC1, PACS2, PAFAH1B3, PAIP2B, PALB2, PANX1, PAPOLG, PARD6A, PARD6B, PARL, PARN, PARP3, PARP4, PCID2, PCMTD1, PCNA, PCNP, PCSK9, PCYT1B, PDCD11, PDCD2, PDCD2L,
PDCD6, PDE12, PDS5A, PDSS1, PDSS2, PDXK, PET117, PEX14, PFDN2, PFDN4, PGBD4, PGD, PGGT1B, PHB2, PHF14, PHLDA2, PHOSPHO2, PHTF2, PIGC, PIGF, PIGL, PIGT, PIGX, PIGY, PIH1D1,
PIK3IP1, PINX1, PJA2, PKM, PKN3, PKP3, PLAGL1, PLAUR, PLBD2, PLCXD1, PLD3, PLEKHB2, PLK1, PLOD1, PLRG1, PLSCR1, PMPCB, PMS2P5, PNKD, PNN, PNPT1, PNRC2, POC5, POGK, POLA2,
POLE3, POLM, POLR1C, POLR1E, POLR1F, POLR2C, POLR2D, POLR2L, POLR2M, POLR3C, POM121C, POMP, POP7, POR, POU6F1, PPAN, PPAN-P2RY11, PPHLN1, PPIH, PPM1F, PPME1, PPP1CB, PPP1R12B, PPP1R15B, PPP1R3E,
PPP3R1, PPTC7, PRAME, PRDM1, PRDX4, PRELID3A, PRICKLE3, PRIM1, PRKAB1, PRKAB2, PRKCB, PRKN, PRKRA, PRMT5, PRMT7, PRMT9, PROCA1, PRORP, PRPF18, PRPF31, PRR14L, PRSS16, PSD4, PSEN1, PSIP1,
PSMA2, PSMA4, PSMB4, PSMC5, PSMC6, PSMD3, PSMD4, PSMD8, PSMG4, PTAR1, PTBP1, PTCH1, PTDSS2, PTER, PTGR3, PTPN11, PURA, PUS7L, PWP1, PYCR2, QARS, QTRT1, QTRT2, RAB11A, RAB11FIP1,
RAB23, RAB29, RAB3GAP1, RAB3GAP2, RAB5A, RAB8B, RABEP1, RABEPK, RABGEF1, RAD18, RAD51AP2, RAD52, RAD9B, RAF1, RAI14, RANBP6, RAP2B, RASAL2, RASGRP2, RB1, RBM19, RBM48, RBMX2, RBP5, RBPJ,
RBSN, RCOR1, RER1, RERE, RFC1, RFC5, RFESD, RGS2, RGS9, RHBDD1, RHCE, RHD, RHOB, RHOBTB3, RLF, RMND1, RNASEH1, RNASEH1-DT, RNASEK, RNF11, RNF113A, RNF114, RNF123, RNF125, RNF130,
RNF141, RNF181, RNF19B, RNF207, RNF216, RNF216P1, RNF4, RNF6, RNF7, RNU4ATAC, RPAP1, RPAP2, RPAP3, RPF2, RPGR, RPL13, RPL19, RPL26L1, RPL27, RPL29, RPL30, RPL35, RPL35A, RPL37A, RPL7L1,
RPPH1, RPRD1B, RPS14, RPS16, RPS19BP1, RPS25, RPS26, RPS29, RPS6KA5, RPS6KB2, RPS7, RPSA2, RPUSD2, RPUSD4, RRBP1, RRM1, RRN3, RRP1, RRP15, RRP8, RRS1, RSBN1, RSBN1L, RSF1, RSPH3,
RTN3, RUBCN, RWDD3, SAAL1, SACK1D, SAFB2, SAGE1, SAMM50, SAMSN1, SAP18, SAP30, SAP30BP, SAR1A, SAR1B, SASS6, SAT1, SBNO2, SC5D, SCAMP4, SCAND2P, SCAP, SCARB2, SCARNA13, SCFD1, SCNM1,
SDAD1, SDC4, SDSL, SEC13, SEC22B, SEC23IP, SECISBP2L, SELENOT, SEMA7A, SEPTIN7P2, SERPINI1, SERTAD2, SESN2, SETDB1, SF1, SF3A3, SF3B1, SF3B5, SFI1, SFT2D3, SFXN1, SFXN2, SH2D2A, SH3BGRL2, SH3GLB1,
SHF, SHKBP1, SHMT1, SHPK, SIKE1, SIPA1L3, SIRAL1, SIRT2, SIRT6, SKIC8, SKP1, SKP2, SLBP, SLC11A2, SLC20A1, SLC20A2, SLC25A11, SLC25A16, SLC25A21, SLC25A35, SLC25A36, SLC25A40, SLC25A51, SLC25A53, SLC25A6,
SLC26A6, SLC27A2, SLC29A1, SLC29A2, SLC30A10, SLC31A1, SLC35A2, SLC35B3, SLC35D1, SLC35E3, SLC35G2, SLC36A1, SLC37A3, SLC38A7, SLC39A9, SLC45A4, SLC4A2, SLC7A5, SLC7A6OS, SLC8B1, SLC9A1, SLC9B1, SLC9B2, SMARCA5, SMARCC1,
SMARCD2, SMG5, SMG8, SMURF2, SMYD5, SNAPC1, SNAPC3, SNAPC5, SNAPIN, SNHG11, SNIP1, SNORD55, SNRNP48, SNRPE, SNRPF, SNW1, SNX14, SNX17, SNX18, SNX19, SNX9, SOCS2, SOCS3, SOD2, SOHLH2,
SPA17, SPAG8, SPCS2, SPDYC, SPECC1, SPG11, SPI1, SPMIP8, SPOPL, SPPL2A, SPPL2B, SPRY4, SPRYD4, SPSB2, SREK1IP1, SRF, SRP14, SRP19, SRPK1, SRPK2, SRSF9, SSBP2, SSR1, SSR2, SSRP1,
SSU72, ST20, STAG1, STAG3L4, STAR, STARD10, STAT2, STAU1, STAU2, STK16, STK38, STOM, STX18, STX18-AS1, STXBP4, STXBP5, STYXL1, SULT2A1, SUMO3, SUSD1, SWI5, SYAP1, SYCP2L, SYMPK, SYNRG,
TACO1, TADA1, TAF13, TAF1B, TAMM41, TASOR, TATDN1, TATDN3, TBC1D12, TBC1D13, TBC1D5, TBCE, TCEA1, TCEAL9, TCF12, TCF7L2, TCHP, TCP11L1, TDP2, TDRG1, TEAD1, TECPR2, TEF, TEKT4P2, TESMIN,
TFAP4, TFR2, TGDS, TGFB2, TGM2, THADA, THOC1, THPO, THRAP3, THSD1P1, THUMPD1, TIFA, TIGD7, TIMCC, TIMM9, TIMMDC1, TIMP1, TIPIN, TJAP1, TK1, TKFC, TKT, TLE4, TLR6, TM7SF2,
TM9SF1, TM9SF2, TMC7, TMED1, TMED10, TMED5, TMED9, TMEM101, TMEM120A, TMEM126A, TMEM126B, TMEM131L, TMEM138, TMEM14A, TMEM14B, TMEM14C, TMEM150A, TMEM156, TMEM179B, TMEM208, TMEM214, TMEM216, TMEM222, TMEM225, TMEM35B,
TMEM41A, TMEM41B, TMEM50B, TMEM62, TMPO, TMPRSS11F, TMSB10, TMX3, TNFAIP1, TNFRSF1B, TNFRSF21, TOMM20, TOMM22, TOMM40L, TOMM5, TOMM6, TOMM70, TOP1, TOP3A, TOP3B, TOR1AIP1, TOR1AIP2, TOR2A, TP53BP1, TP53I3,
TPD52L1, TPK1, TPP2, TPRKB, TRAF6, TRAFD1, TRAPPC2L, TRAPPC3, TREML2, TRIAP1, TRIB1, TRIM4, TRIM44, TRIM59, TRIM6-TRIM34, TRIP4, TRMT10C, TRMT2A, TRNAU1AP, TRPS1, TRPV3, TRUB1, TSC1, TSC22D4, TSEN15,
TSFM, TSG101, TSHZ1, TSLIG3B, TSPYL2, TSTD2, TTBK2, TTC1, TTC21A, TTC27, TTC33, TTC5, TTK, TUBB4B, TUBD1, TUBE1, TUBGCP5, TUBGCP6, TUT7, TVP23B, TXNDC2, TXNL1, TXNL4A, TYW2, U2AF1L4,
UBA2, UBA5, UBAC2-AS1, UBAP2L, UBE2A, UBE2D2, UBE2E3, UBE2H, UBE2N, UBE2T, UBE2V2, UBE2W, UBE2Z, UBE3B, UBE3D, UBE4B, UBFD1, UBOX5, UBQLN2, UBR1, UBR3, UBR4, UBXN4, UCKL1, UFD1,
UFM1, UFSP2, UGDH, UGGT2, UHRF2, UIMC1, UNC45A, UNC50, UNC93B1, UPF2, UPF3B, UQCRC1, URB2, USF1, USO1, USP15, USP19, USP2, USP30, USP32, USP34, USP35, USP45, USP8, UTP18,
VAC14, VAMP1, VASN, VDAC3, VEGFA, VGF, VPS13C, VPS25, VPS28, VPS29, VPS33A, VPS37A, VPS8, VTN, VTRNA1-3, VWA5A, WASF1, WASHC4, WASHC5, WASL, WDFY1, WDPCP, WDR12, WDR13, WDR3,
WDR43, WDR53, WDR59, WDR7, WDR70, WDR75, WHRN, WRAP73, WT1-AS, WWOX, XIST, XPR1, XRN2, XRRA1, XTBD1, YARS2, YIF1A, YIF1B, YIPF2, YIPF3, YIPF6, YKT6, YRDC, YTHDC1, YTHDF2,
YWHAQ, ZBED5, ZBED8L, ZBTB40, ZBTB43, ZC3H13, ZC3H14, ZC3H3, ZC3H8, ZC3HC1, ZCCHC4, ZCCHC9, ZCRB1, ZDHHC4, ZEB2, ZFAND1, ZFP36, ZKSCAN1, ZKSCAN5, ZKSCAN8, ZMYM5, ZMYND8, ZNF100, ZNF107, ZNF138,
ZNF18, ZNF180, ZNF181, ZNF195, ZNF207, ZNF212, ZNF22, ZNF225, ZNF235, ZNF25, ZNF254, ZNF266, ZNF276, ZNF282, ZNF3, ZNF300, ZNF326, ZNF335, ZNF33A, ZNF33B, ZNF35, ZNF354B, ZNF394, ZNF408, ZNF410,
ZNF428, ZNF431, ZNF432, ZNF440, ZNF441, ZNF444, ZNF445, ZNF473, ZNF474, ZNF493, ZNF512, ZNF530, ZNF543, ZNF564, ZNF571, ZNF587, ZNF589, ZNF593, ZNF616, ZNF622, ZNF638, ZNF646, ZNF652, ZNF668, ZNF669,
ZNF684, ZNF696, ZNF746, ZNF75A, ZNF766, ZNF767P, ZNF780A, ZNF785, ZNF786, ZNF791, ZNF799, ZNF8, ZNF808, ZNF815P, ZNF816, ZNF816-ZNF321P, ZNF830, ZNF837, ZNF844, ZNF92, ZNF93, ZNHIT6, ZNRF2, ZRANB2, ZSCAN12,
ZSCAN20, ZSCAN30, ZSCAN9, ZWINT

Experiment (factor, cell type, genome): TAL1 K562 HG19
